ELF1 (E74 like ETS transcription factor 1)
Homo sapiens, ChEA3 tissue library, osteoblast

Content: genes co-expressed with the factor in samples of this tissue

Co-expressed genes (300):
SLC9A9, HR, IL1R1, BCL6, PDGFRA, PIK3R1, NFIA, SGCE, FOXO3, SMPDL3A, POM121L9P, CAT, FNDC3A, PDK4, CTDSP2, CH17-472G23.4, MAOA, KLF15, SLC35E2B, STOM, TNS2, CD302, SLC2A10, NCK1, GGTLC4P,
FAM107A, MKRN1, GDPD5, SVEP1, SLC27A3, TMEM184C, ITPKC, ZCCHC24, VPS39, ZBTB16, WASF3, FMO4, CD7, STAT3, CBLN3, TMT1A, CEBPD, ZFP36L2, ARHGAP20, ADHFE1, CFD, AVIL, LPIN3, FBLN1, CPD,
C1S, C1R, ZFP36L1, CAPN3, CSF1, SLC26A6, DPT, STAT5A, FAS, ACE, RP11-106M3.2, POM121L3P, MAP3K12, RGCC, MTHFR, PTK2B, ADH1A, PLA2G6, IL10RB, ACSS1, NFATC4, IRS2, TNFRSF1A, CACNB2, ERMP1,
ADAM33, WDR19, GLUL, SPIDR, LY75-CD302, TBKBP1, MTMR9LP, MOSMO, CTDSPL, REV3L, SLC7A7, TMEM198B, RARRES1, MAN1A1, BIVM, EDA2R, C1RL, MARCHF10, GAS1, NISCH, STK36, SUSD6, GPX3, YPEL4, GGT7,
NPR2, CBX6, RP11-211G3.2, HACD4, RASL11A, OR7D4, CHRDL1, KIAA1614, COL16A1, ZHX3, ZFP36, TNRC18, RASL11B, NIPAL2, PCMTD2, ADGRD1, MAVS, ADGRA2, MBTPS1, PNPLA7, POM121L7P, TMEM80, ABCC5, EEPD1, OTUD1,
CYP7B1, LRP10, ISL2, GRIA1, WEE1, GALNT15, ELANE, APCDD1, PLXNC1, EFCAB14, SPATA18, SLC40A1, SOD3, CLDN7, CSDC2, DHRS3, CICP14, IFT140, OSR2, PLXNB1, SNX18, CFAP126, CYP27A1, CTD-3214H19.16, CH17-39B16.2,
FAM197Y4, IGFBP4, BHLHE22, NEK9, TMEM248, ZNF75D, CEMIP, CCDC102A, ARSA, PGM5, ACVRL1, RP11-379K17.2, FAM20C, PRPF40B, OR52N1, CUBNP3, REXO1L2P, ADM, GGT5, SLC2A9, MASP1, OR6Y1, MAP2K5, FAXDC2, TGFBR3,
LRRK2, BMF, CLK4, EDNRB, ASTN1, RIPOR3, TOB2, IL6R, RP11-313I2.10, ZHX2, FBXL7, ABCB10P1, PRAMEF15, RP11-384D10.1, SIGLEC5, TRIM15, AC003045.1, AC005040.3, AC005477.1, AC008132.14, AC009947.5, AC010492.5, AC114812.5, AC136896.2, ADAD1P2,
AP000648.3, BMP6P1, BOD1P2, BPY2, BPY2B, BPY2C, CA5AP1, CD1E, CDY18P, CHCHD2P4, CRIP1P2, CRYGA, CT47B1, CTB-14A14.1, CTB-1I21.2, CTB-47B8.4, CTC-369M3.1, CTC-523E23.9, CUX2P1, DPPA2P2, FAM166AP2, FDPSP6, FRG2JP, GTF3AP6, HELT,
HMGN2P26, HPRT1P3, IFNA12P, IGHV3OR16-16, IGHV5-78, IGHVII-30-1, IGKV1-13, IGKV2D-10, IGLJCOR18, IGLV10-54, KRT19P3, KRTAP10-11, KRTAP13-5P, KRTAP4-3, KRTAP9-4, LACRT, LGALS9DP, LL22NC03-23C6.12, MIPEPP2, MPTX1, MRPL57P6, MTATP6P18, MTATP6P30, MTCO1P43, MTCO3P5,
MTCO3P7, MTND1P19, MTND1P7, MTND4P2, NFU1P1, OFD1P9Y, OR10G4, OR10H3, OR10J5, OR10R1P, OR10Z1, OR11H2, OR11H6, OR11K1P, OR14L1, OR2E1P, OR2P1P, OR2T34, OR4A44P, OR4A4P, OR4A9P, OR4C2P, OR4K1, OR4K14, OR4K15,
OR4K2, OR4K5, OR51H2P, OR51L1, OR51T1, OR52J2P, OR52J3, OR5A2, OR5AC4P, OR5AK2, OR5AN2P, OR5D2P, OR5F2P, OR5H3P, OR5L2, OR8U3, OR6C66P, OR6C72P, OR6C76, OR6R1P, OR7E111P, OR7E39P, OR7E93P, OR7H2P, OSBPL9P3
